Phenotype: small molecule transport: decreased (pyrimidine)
Species: Saccharomyces cerevisiae S288C
Database: Saccharomyces Genome Database phenotype annotations
Parent terms: is a small molecule transport: decreased

Genes whose perturbation gives this phenotype (1):
- RIM2 (Rim2p): repressible, classical genetics, reduced pyrimidine exchange by mitochondria PMID:21777202
